Organism: Homo sapiens
Source: MSigDB 2026.2.Hs, GO molecular function

Members (11):
- ADCY1 (adenylate cyclase 1)
- ADCY10 (adenylate cyclase 10)
- ADCY2 (adenylate cyclase 2)
- ADCY3 (adenylate cyclase 3)
- ADCY4 (adenylate cyclase 4)
- ADCY5 (adenylate cyclase 5)
- ADCY6 (adenylate cyclase 6)
- ADCY7 (adenylate cyclase 7)
- ADCY8 (adenylate cyclase 8)
- ADCY9 (adenylate cyclase 9)
- GUCY1B1 (guanylate cyclase 1 soluble subunit beta 1)

Gene list: GOMF_ADENYLATE_CYCLASE_ACTIVITY
adenylate cyclase activity
Exact source: GO:0004016
